neutrophil mediated immunity
Bos taurus, Gene Ontology annotations

Any process involved in the carrying out of an immune response by a neutrophil.

Identifier: GO:0002446
Parent terms: is a myeloid leukocyte mediated immunity
Child terms with annotated genes: neutrophil degranulation (3); neutrophil mediated cytotoxicity (3)
Aspect: biological process
Evidence codes: IEA electronic annotation; ISS sequence or structural similarity

Genes annotated directly (6):
- IRAK4 (interleukin 1 receptor associated kinase 4): involved in, ISS; IEA
- CARD9 (caspase recruitment domain family member 9): involved in, IEA
- JAGN1 (jagunal homolog 1): involved in, ISS; IEA
- WDR1 (WD repeat domain 1): involved in, IEA
- KMT2E (lysine methyltransferase 2E (inactive)): involved in, IEA
- SLC11A1 (solute carrier family 11 member 1): involved in, IEA; ISS

Further genes annotated to more specific terms (6):
STXBP3, STXBP2, VAMP7, TREM1, ELANE, PCYOX1L
